# regulation of histone modification (GO:0031056)

Organism: Mus musculus
Source: miEAA, GO Annotations indirect mature

microRNAs (4):
mmu-miR-1a-3p mmu-miR-22-3p mmu-miR-883a-5p mmu-miR-3473c
